Organism: Homo sapiens
Source: DIANA-TarBase v9

Targets supported by HITS-CLIP (31):
NCOR1, HS3ST5, SPAST, DYNC1H1, ENSG00000272772, HUWE1, ZBTB39, LRRN1, FAM13B, PCDHB16, CADPS, NLGN3, BACH2, SKP1, PODXL, IP6K1, SLIT1, KRAS, INSIG1, GMEB1, RUNX1T1, CSK, PPM1A, CCNT2, LRRC8D,
NSD1, FBXO45, RAP2C, DCLK1, MEX3A, IGFBP5

microRNA: hsa-miR-934
